# PAR4-mediated thrombin signaling events

Organism: Mus musculus
Source: NCI-Nature Pathway Interaction Database, Enrichment Map gene sets
Note: members projected from human orthologs

Genes (15):
- F2 (coagulation factor II)
- F2rl2 (coagulation factor II thrombin receptor like 2)
- F2rl3 (F2R like thrombin or trypsin receptor 3)
- Gna11 (guanine nucleotide binding protein, alpha 11)
- Gna13 (guanine nucleotide binding protein, alpha 13)
- Gna14 (guanine nucleotide binding protein, alpha 14)
- Gna15 (guanine nucleotide binding protein, alpha 15)
- Gnaq (guanine nucleotide binding protein, alpha q polypeptide)
- Gnb1 (guanine nucleotide binding protein (G protein), beta 1)
- Gng2 (guanine nucleotide binding protein (G protein), gamma 2)
- Myl2 (myosin, light polypeptide 2, regulatory, cardiac, slow)
- Plcb2 (phospholipase C, beta 2)
- Rhoa (ras homolog family member A)
- Rock1 (Rho-associated coiled-coil containing protein kinase 1)
- Rock2 (Rho-associated coiled-coil containing protein kinase 2)
